Organism: Saccharomyces cerevisiae S288C
Source: Saccharomyces Genome Database phenotype annotations

Genes whose perturbation gives this phenotype (1):
- REG1 (protein phosphatase regulator REG1): reduction of function, classical genetics PMID:6988675

Phenotype: respiratory metabolism: increased rate (galactose)
Parent terms: is a respiratory metabolism: increased rate
